insulin-like growth factor receptor binding
Canis lupus familiaris, Gene Ontology annotations

Binding to an insulin-like growth factor receptor.

Identifier: GO:0005159
Synonyms: IGF receptor binding
Parent terms: is a signaling receptor binding
Aspect: molecular function
Evidence codes: IBA biological aspect of ancestor; IEA electronic annotation; ISS sequence or structural similarity

Genes annotated directly (2):
- IGF1 (insulin like growth factor 1): enables, ISS; IBA; IEA
- IGF2 (insulin like growth factor 2): enables, IBA; IEA

Genes annotated directly: enables, IEA (4):
GNAS, INS, IRS1, YWHAG
